positive regulation of protein acetylation
Homo sapiens, Gene Ontology annotations

Any process that activates or increases the frequency, rate or extent of protein acetylation.

Identifier: GO:1901985
Synonyms: positive regulation of protein amino acid acetylation; up regulation of protein acetylation; up regulation of protein amino acid acetylation; up-regulation of protein acetylation; up-regulation of protein amino acid acetylation; upregulation of protein acetylation
Parent terms: is a positive regulation of protein modification process; is a regulation of protein acetylation
Regulates: positively regulates protein acetylation
Child terms with annotated genes: positive regulation of peptidyl-lysine acetylation (2)
Aspect: biological process
Evidence codes: IDA direct assay; IMP mutant phenotype

Genes annotated directly (3):
- XBP1 (X-box binding protein 1): involved in, IDA PMID:25280941
- BMAL1 (basic helix-loop-helix ARNT like 1): involved in, IMP PMID:28985504
- CEP295 (centrosomal protein 295): involved in, IMP PMID:27185865

Further genes annotated to more specific terms (2):
DIP2B, DIP2A
